TFF3 (Homo sapiens): relations recorded in curated interaction databases

TFF3 interacts with AKR1C1 (BioGRID) [PMID 20499178]; DNMT1 (BIND) [PMID 15870696]; ESR1 (BIND) [PMID 15345050]; FCGBP (IntAct) [PMID 20423149, 31658587]; HDAC1 (BIND) [PMID 15870696]; HDAC3 (BIND) [PMID 15870696]; HDAC7 (BIND) [PMID 15870696]; MECP2 (BIND) [PMID 15870696]; MTA1 (BIND) [PMID 15870696]; PCBD1 (IntAct/BioGRID) [PMID 25416956, 32296183]; SGTA (IntAct/BioGRID) [PMID 25416956]; TCF3 (BioGRID) [PMID 22354994]; UBQLN2 (IntAct/BioGRID) [PMID 32296183]; ZSCAN9 (BioGRID) [PMID 20499178].